Organism: Homo sapiens
Source: Harmonizome dataset Guide to Pharmacology Chemical Ligands of Receptors
Set type: ligand (chemical)
Association: receptor-ligand (chemical) associations by expert curation
Measurement: association by literature curation

Genes (4):
- KCNQ1 (potassium voltage-gated channel subfamily Q member 1)
- PTGS1 (prostaglandin-endoperoxide synthase 1)
- PTGS2 (prostaglandin-endoperoxide synthase 2)
- TRPM3 (transient receptor potential cation channel subfamily M member 3)

Gene set: mefenamic acid
An aminobenzoic acid that is anthranilic acid in which one of the hydrogens attached to the nitrogen is replaced by a 2,3-dimethylphenyl group. Although classed as a non-steroidal anti-inflammatory drug, its anti-inflammatory properties are considered to be minor. It is used to relieve mild to moderate pain, including headaches, dental pain, osteoarthritis and rheumatoid arthritis. (Chemical Entities of Biological Interest Ontology, CHEBI_6717)
Link: http://www.guidetopharmacology.org/GRAC/LigandDisplayForward?ligandId=2593
